hsa-miR-208a-3p
Homo sapiens, DIANA-TarBase v9

Targets supported by HITS-CLIP (8):
MAP4K3, PPFIBP1, CDC50A, NCKAP1, KIF5B, TSPAN12, UQCRC2, FZD8

Targets supported by Luciferase Reporter Assay (2):
- CDKN1A (cyclin dependent kinase inhibitor 1A)
- TAB3 (TGF-beta activated kinase 1 (MAP3K7) binding protein 3)

Targets supported by Luciferase Reporter Assay, Western Blot, qPCR (1):
- SOX6 (SRY-box transcription factor 6)

Targets supported by PAR-CLIP (39):
AAGAB ANP32E ARF1 AXIN2 CREBBP CRK CTTN CUX1 DCAF1 DCAF12 FBXO28 FBXO5 FOXN2 FPGS G3BP2 GRSF1 H4C3 HNRNPA0 ID2 ITGB1 KLHL15 MAP2K1 MIER3 MSL2 NPM1
NRP2 PURA RC3H2 RRS1 SEC11A SLC25A37 TUBB UBE2V2 UBE3C YWHAB ZBED6 ZBTB21 ZDBF2 ZIC5
